# lung (part 1 of 5)

Organism: Sus scrofa
Source: TISSUES (Jensen lab), experiments channel; confidence from 1 to 5
Aspect: BrendaTissueOBO

One of the usually paired compound saccular thoracic organs that constitute the basic respiratory organ of air-breathing vertebrates.

Genes annotated directly (218):
- A0A286ZTM7_PIG: confidence 2, Aarhus | confidence 0, FAANG
- A0A286ZUD7_PIG: confidence 3, Aarhus; Array | confidence 2, FAANG
- A0A287AW63_PIG: confidence 3, Aarhus | confidence 0, Array | confidence 1, FAANG
- ABRACL: confidence 2, Aarhus | confidence 0, Array | confidence 1, FAANG
- ACADM: confidence 1, Aarhus | confidence 0, Array | confidence 2, FAANG
- ACAT1: confidence 2, Aarhus | confidence 0, Array | confidence 1, FAANG
- ACOT13: confidence 2, Aarhus | confidence 0, Array | confidence 1, FAANG
- ACTA2: confidence 2, Aarhus | confidence 3, Array; FAANG
- ACTC1: confidence 2, Aarhus | confidence 1, Array | confidence 0, FAANG
- ADCYAP1R1: confidence 1, Aarhus | confidence 2, Array | confidence 0, FAANG
- ADIRF: confidence 0, Aarhus | confidence 2, FAANG
- AMFR: confidence 2, Aarhus | confidence 0, Array | confidence 1, FAANG
- AMOTL2: confidence 2, Aarhus | confidence 0, Array | confidence 1, FAANG
- APIP (APAF1 interacting protein): confidence 1, Aarhus | confidence 0, Array | confidence 2, FAANG
- APOE: confidence 3, Aarhus | confidence 1, Array | confidence 2, FAANG
- ARAP1: confidence 2, Aarhus | confidence 0, Array | confidence 1, FAANG
- ARHGAP30: confidence 2, Aarhus | confidence 0, Array | confidence 1, FAANG
- ARHGAP42: confidence 0, Aarhus | confidence 2, Array | confidence 1, FAANG
- ARHGAP45: confidence 2, Aarhus | confidence 0, Array | confidence 1, FAANG
- ARRDC3: confidence 2, Aarhus | confidence 0, Array | confidence 1, FAANG
- ARVCF: confidence 1, Aarhus | confidence 2, Array | confidence 0, FAANG
- ATP5F1E: confidence 3, Aarhus | confidence 1, Array | confidence 2, FAANG
- ATP5MK: confidence 3, Aarhus | confidence 0, Array | confidence 2, FAANG
- ATP8A1: confidence 0, Aarhus | confidence 2, Array | confidence 1, FAANG
- BACC1: confidence 2, Aarhus | confidence 0, Array | confidence 1, FAANG
- BAX: confidence 2, Aarhus | confidence 0, Array | confidence 1, FAANG
- BBX: confidence 1, Aarhus | confidence 2, Array | confidence 0, FAANG
- BLOC1S6: confidence 2, Aarhus | confidence 0, Array | confidence 1, FAANG
- BOK: confidence 2, Aarhus | confidence 0, Array | confidence 1, FAANG
- BOLA1: confidence 2, Aarhus | confidence 0, Array | confidence 1, FAANG
- BRK1: confidence 3, Aarhus | confidence 1, Array | confidence 2, FAANG
- C14orf119: confidence 2, Aarhus | confidence 0, Array | confidence 1, FAANG
- C19orf12: confidence 2, Aarhus | confidence 0, Array | confidence 1, FAANG
- C1QB: confidence 1, Aarhus; FAANG | confidence 3, Array
- C20orf27: confidence 2, Aarhus | confidence 0, Array | confidence 1, FAANG
- CARHSP1: confidence 2, Aarhus | confidence 0, Array | confidence 1, FAANG
- CCDC12: confidence 2, Aarhus | confidence 0, Array | confidence 1, FAANG
- CCL2: confidence 1, Aarhus | confidence 0, Array | confidence 2, FAANG
- CCNT2: confidence 1, Aarhus | confidence 2, Array | confidence 0, FAANG
- CD2BP2: confidence 2, Aarhus | confidence 0, Array | confidence 1, FAANG
- CD40: confidence 2, Aarhus | confidence 0, Array | confidence 1, FAANG
- CDC123: confidence 2, Aarhus | confidence 0, Array | confidence 1, FAANG
- CEBPA: confidence 2, Aarhus | confidence 0, Array | confidence 1, FAANG
- CFAP144: confidence 1, Aarhus | confidence 0, Array | confidence 2, FAANG
- CFAP20: confidence 1, Aarhus | confidence 0, Array | confidence 2, FAANG
- CFL2: confidence 1, Aarhus | confidence 0, Array | confidence 2, FAANG
- CHI3L1: confidence 2, Aarhus | confidence 3, Array; FAANG
- CHMP1A (charged multivesicular body protein 1A): confidence 2, Aarhus | confidence 0, Array | confidence 1, FAANG
- CHODL: confidence 1, Aarhus | confidence 2, Array | confidence 0, FAANG
- CNPY3: confidence 2, Aarhus | confidence 0, Array | confidence 1, FAANG
- COL4A4: confidence 1, Aarhus | confidence 2, Array | confidence 0, FAANG
- COL6A1: confidence 3, Array | confidence 2, FAANG
- COL6A3: confidence 2, Aarhus | confidence 3, Array | confidence 1, FAANG
- CSF1R (colony stimulating factor 1 receptor): confidence 0, Aarhus | confidence 2, FAANG
- CSK: confidence 2, Aarhus | confidence 0, Array | confidence 1, FAANG
- DCTN2: confidence 2, Aarhus | confidence 0, Array | confidence 1, FAANG
- DEFB1: confidence 2, Aarhus | confidence 0, Array | confidence 1, FAANG
- DLD: confidence 1, Aarhus | confidence 0, Array | confidence 2, FAANG
- DR1: confidence 1, Aarhus | confidence 2, Array | confidence 0, FAANG
- DUSP3: confidence 1, Aarhus | confidence 0, Array | confidence 2, FAANG
- DYRK1A: confidence 1, Aarhus | confidence 2, Array | confidence 0, FAANG
- ECHS1: confidence 2, Aarhus | confidence 0, Array | confidence 1, FAANG
- EGLN2: confidence 2, Aarhus | confidence 0, Array | confidence 1, FAANG
- EMC10 (ER membrane protein complex subunit 10): confidence 2, Aarhus | confidence 0, Array | confidence 1, FAANG
- EMILIN1: confidence 2, Aarhus | confidence 0, Array | confidence 1, FAANG
- EMILIN2: confidence 2, Aarhus | confidence 0, Array | confidence 1, FAANG
- EMSY: confidence 0, Aarhus | confidence 2, Array | confidence 1, FAANG
- ENO3: confidence 2, Aarhus | confidence 0, Array | confidence 1, FAANG
- EPB41L4B: confidence 1, Aarhus | confidence 2, Array | confidence 0, FAANG
- ERBB2: confidence 2, Aarhus | confidence 0, Array | confidence 1, FAANG
- F1RN91_PIG: confidence 2, Aarhus | confidence 0, Array | confidence 1, FAANG
- F1RTU6_PIG: confidence 2, Aarhus | confidence 0, FAANG
- F1SMQ1_PIG: confidence 3, Aarhus | confidence 1, FAANG
- FGFR3: confidence 2, Aarhus | confidence 0, Array | confidence 1, FAANG
- FHL1 (four and a half LIM domains 1): confidence 3, Aarhus; Array
- FKBP7: confidence 1, Aarhus | confidence 0, Array | confidence 2, FAANG
- FMNL1: confidence 2, Aarhus | confidence 0, Array | confidence 1, FAANG
- GADD45G: confidence 2, Aarhus | confidence 0, Array | confidence 1, FAANG
- GEM: confidence 1, Aarhus | confidence 0, Array | confidence 2, FAANG
- GOLGA2: confidence 2, Aarhus | confidence 0, Array | confidence 1, FAANG
- GSTO1 (glutathione S-transferase omega 1): confidence 1, Aarhus | confidence 0, Array | confidence 2, FAANG
- HK3: confidence 2, Aarhus | confidence 0, Array | confidence 1, FAANG
- HMGB2 (high mobility group box 2): confidence 2, Aarhus | confidence 0, Array | confidence 1, FAANG
- HMOX2: confidence 2, Aarhus | confidence 0, Array | confidence 1, FAANG
- IFI35 (interferon induced protein 35): confidence 2, Aarhus | confidence 0, Array | confidence 1, FAANG
- IGF2: confidence 3, Array | confidence 1, FAANG
- IKZF3 (IKAROS family zinc finger 3): confidence 1, Aarhus | confidence 2, Array | confidence 0, FAANG
- IMP3 (IMP U3 small nucleolar ribonucleoprotein 3): confidence 2, Aarhus | confidence 0, Array | confidence 1, FAANG
- IRAK3: confidence 1, Aarhus | confidence 2, Array | confidence 0, FAANG
- KIAA2013: confidence 2, Aarhus | confidence 0, Array | confidence 1, FAANG
- KLRK1: confidence 2, Aarhus | confidence 0, Array | confidence 1, FAANG
- LGALSL: confidence 1, Aarhus | confidence 2, Array | confidence 0, FAANG
- LIMD2: confidence 2, Aarhus | confidence 0, Array | confidence 1, FAANG
- LLPH: confidence 2, Aarhus | confidence 0, Array | confidence 1, FAANG
- LOC100155572: confidence 3, Aarhus | confidence 1, Array | confidence 0, FAANG
- LOC100513863: confidence 1, Aarhus | confidence 0, Array | confidence 2, FAANG
- LOC100515551: confidence 2, Aarhus | confidence 0, Array | confidence 1, FAANG
- LOC100519675: confidence 3, Aarhus | confidence 2, Array | confidence 1, FAANG
- LOC100520491: confidence 2, Aarhus | confidence 0, Array | confidence 1, FAANG
- LOC100523526: confidence 2, Aarhus | confidence 0, FAANG
- LOC100623742: confidence 3, Aarhus | confidence 0, FAANG
- LOC100624077: confidence 3, FAANG
- LOC100737768: confidence 2, Aarhus | confidence 3, Array; FAANG
- LOC100739087: confidence 3, Aarhus | confidence 1, FAANG
- LOC110259265: confidence 2, Aarhus | confidence 0, Array | confidence 1, FAANG
- MAB21L3: confidence 0, Aarhus | confidence 2, Array
- MAFF: confidence 1, Aarhus | confidence 0, Array | confidence 2, FAANG
- MAFK: confidence 2, Aarhus | confidence 0, Array | confidence 1, FAANG
- MGAT2: confidence 2, Aarhus | confidence 0, Array | confidence 1, FAANG
- MOB4: confidence 1, Aarhus | confidence 0, Array | confidence 2, FAANG
- MRC2: confidence 3, Aarhus | confidence 1, Array | confidence 2, FAANG
- MRPL14: confidence 2, Aarhus | confidence 0, Array | confidence 1, FAANG
- MRPL22: confidence 2, Aarhus | confidence 0, Array | confidence 1, FAANG
- MRPS24 (mitochondrial ribosomal protein S24): confidence 2, Aarhus | confidence 0, Array | confidence 1, FAANG
- MRPS7: confidence 2, Aarhus | confidence 0, Array | confidence 1, FAANG
- MSMB: confidence 1, Aarhus | confidence 0, Array | confidence 2, FAANG
- MTCL2: confidence 1, Aarhus | confidence 2, Array | confidence 0, FAANG
- MUC13 (mucin 13, cell surface associated): confidence 3, Array
- MYC: confidence 1, Aarhus | confidence 0, Array | confidence 2, FAANG
- MYO1G: confidence 2, Aarhus | confidence 0, Array | confidence 1, FAANG
- MZT1: confidence 2, Aarhus | confidence 0, Array | confidence 1, FAANG
- NDUFA10 (NADH:ubiquinone oxidoreductase subunit A10): confidence 2, Aarhus | confidence 0, Array | confidence 1, FAANG
- NDUFAF3: confidence 2, Aarhus | confidence 0, Array | confidence 1, FAANG
- NDUFS7: confidence 2, Aarhus | confidence 0, Array | confidence 1, FAANG
- NENF: confidence 1, Aarhus | confidence 0, Array | confidence 2, FAANG
- NFAT5 (nuclear factor of activated T cells 5): confidence 1, Aarhus; FAANG | confidence 3, Array
- NQO1: confidence 1, Aarhus | confidence 0, Array | confidence 2, FAANG
- NUP35: confidence 2, Aarhus | confidence 0, Array | confidence 1, FAANG
- NXT1: confidence 2, Aarhus | confidence 0, Array | confidence 1, FAANG
- OAS1: confidence 1, Aarhus | confidence 0, Array | confidence 2, FAANG
- OMD: confidence 1, Aarhus | confidence 0, Array | confidence 2, FAANG
- PBXIP1: confidence 2, Aarhus | confidence 0, Array | confidence 1, FAANG
- PDE4D: confidence 0, Aarhus | confidence 2, Array | confidence 1, FAANG
- PDGFB: confidence 2, Aarhus | confidence 0, Array | confidence 1, FAANG
- PDK4: confidence 1, Aarhus | confidence 0, Array | confidence 2, FAANG
- PGAP1: confidence 0, Aarhus | confidence 2, Array | confidence 1, FAANG
- PHEX: confidence 0, Aarhus | confidence 2, Array
- PHIP (pleckstrin homology domain interacting protein): confidence 1, Aarhus | confidence 2, Array | confidence 0, FAANG
- PLAT: confidence 1, Aarhus | confidence 0, Array | confidence 2, FAANG
- PLCD1: confidence 2, Aarhus | confidence 0, Array | confidence 1, FAANG
- PLEK: confidence 2, Aarhus | confidence 0, Array | confidence 1, FAANG
- PLEKHM2: confidence 2, Aarhus | confidence 0, Array | confidence 1, FAANG
- PLS3: confidence 3, Aarhus; Array
- POLE3: confidence 1, Aarhus | confidence 0, Array | confidence 2, FAANG
- PPT1: confidence 1, Aarhus | confidence 2, Array | confidence 0, FAANG
- PRDM2: confidence 1, Aarhus | confidence 2, Array | confidence 0, FAANG
- PRPSAP1: confidence 2, Aarhus | confidence 0, Array | confidence 1, FAANG
- PRPSAP2: confidence 2, Aarhus | confidence 0, Array | confidence 1, FAANG
- PSMC2: confidence 2, Aarhus | confidence 0, Array | confidence 1, FAANG
- PSMD14: confidence 1, Aarhus | confidence 0, Array | confidence 2, FAANG
- PTGS1: confidence 2, Aarhus | confidence 0, Array | confidence 1, FAANG
- PTOV1: confidence 2, Aarhus | confidence 0, Array | confidence 1, FAANG
- QSOX1: confidence 2, Aarhus | confidence 0, Array | confidence 1, FAANG
- RARS1 (arginyl-tRNA synthetase 1): confidence 2, Aarhus | confidence 0, Array | confidence 1, FAANG
- RIPK1 (receptor interacting serine/threonine kinase 1): confidence 2, Aarhus | confidence 0, Array | confidence 1, FAANG
- RNF5: confidence 2, Aarhus | confidence 0, Array | confidence 1, FAANG
- RNPEPL1: confidence 2, Aarhus | confidence 0, Array | confidence 1, FAANG
- RPL14: confidence 2, Aarhus | confidence 1, Array | confidence 3, FAANG
- RPL22L1: confidence 0, Aarhus | confidence 2, FAANG
- RPL23: confidence 3, FAANG
- RPL23A: confidence 3, Aarhus
- RPL27: confidence 2, Aarhus | confidence 3, FAANG
- RPL31 (ribosomal protein L31): confidence 3, Aarhus | confidence 0, FAANG
- RPL35: confidence 2, Aarhus | confidence 1, Array | confidence 3, FAANG
- RPL37: confidence 3, FAANG
- RPL38: confidence 3, Aarhus | confidence 0, Array | confidence 2, FAANG
- RPL7: confidence 1, Array | confidence 3, FAANG
- RPS11: confidence 3, Aarhus | confidence 0, Array | confidence 2, FAANG
- RPS2: confidence 1, Array | confidence 3, FAANG
- RPS23: confidence 2, Aarhus | confidence 0, Array | confidence 3, FAANG
- RSRC1: confidence 1, Aarhus | confidence 0, Array | confidence 2, FAANG
- RXRG: confidence 2, Aarhus | confidence 0, Array | confidence 1, FAANG
- S100A11: confidence 3, Aarhus | confidence 2, Array | confidence 1, FAANG
- SCGB1A1: confidence 3, Aarhus
- SFTPD (surfactant protein D): confidence 3, Aarhus | confidence 1, Array | confidence 2, FAANG
- SIK1: confidence 1, Aarhus | confidence 0, Array | confidence 2, FAANG
- SLA-DRB1: confidence 3, Aarhus; Array | confidence 2, FAANG
- SLC30A6: confidence 0, Aarhus | confidence 2, Array | confidence 1, FAANG
- SLC38A2: confidence 0, Aarhus | confidence 2, Array | confidence 1, FAANG
- SPARC: confidence 3, Aarhus; Array | confidence 2, FAANG
- SPON1: confidence 1, Aarhus | confidence 0, Array | confidence 2, FAANG
- ssc-miR-10a-5p: confidence 3, Array
- ST3GAL1: confidence 2, Aarhus | confidence 0, Array | confidence 1, FAANG
- STARD7 (StAR related lipid transfer domain containing 7): confidence 1, Aarhus | confidence 0, Array | confidence 2, FAANG
- STING1: confidence 2, Aarhus | confidence 0, Array | confidence 1, FAANG
- STK25: confidence 2, Aarhus | confidence 0, Array | confidence 1, FAANG
- STX12: confidence 1, Aarhus | confidence 0, Array | confidence 2, FAANG
- STX17 (syntaxin 17): confidence 0, Aarhus | confidence 2, Array | confidence 1, FAANG
- SUMF1: confidence 2, Aarhus | confidence 0, Array | confidence 1, FAANG
- TAF10: confidence 1, Aarhus | confidence 0, Array | confidence 2, FAANG
- TAOK1: confidence 1, Aarhus | confidence 2, Array | confidence 0, FAANG
- TERF2IP (TERF2 interacting protein): confidence 2, Aarhus | confidence 0, Array | confidence 1, FAANG
- TFPI2: confidence 1, Aarhus | confidence 0, Array | confidence 2, FAANG
- TINAGL1: confidence 1, Aarhus | confidence 0, Array | confidence 2, FAANG
- TLNRD1: confidence 2, Aarhus | confidence 0, Array | confidence 1, FAANG
- TLR3: confidence 1, Aarhus; FAANG | confidence 3, Array
- TMBIM6: confidence 3, Array | confidence 2, FAANG
- TMED5: confidence 2, Aarhus | confidence 0, Array | confidence 1, FAANG
- TMEM213: confidence 1, Aarhus | confidence 2, Array | confidence 0, FAANG
- TMEM259: confidence 2, Aarhus | confidence 0, Array | confidence 1, FAANG
- TMSB4X: confidence 3, Aarhus; Array
- TNFAIP8: confidence 2, Aarhus | confidence 0, Array | confidence 1, FAANG
- TPM4: confidence 2, Aarhus | confidence 0, Array | confidence 3, FAANG
- TRAPPC2L: confidence 2, Aarhus | confidence 0, Array | confidence 1, FAANG
- TTLL12: confidence 2, Aarhus | confidence 0, Array | confidence 1, FAANG
- TUFM: confidence 2, Aarhus | confidence 0, Array | confidence 1, FAANG
- UBE2L6: confidence 2, Aarhus | confidence 0, Array | confidence 1, FAANG
- URM1: confidence 2, Aarhus | confidence 0, Array | confidence 1, FAANG
- USP32: confidence 0, Aarhus | confidence 2, Array | confidence 1, FAANG
- VGLL4: confidence 2, Aarhus | confidence 0, Array | confidence 1, FAANG
- WRNIP1: confidence 2, Aarhus | confidence 0, Array | confidence 1, FAANG
- YBX1: confidence 2, Aarhus | confidence 1, Array | confidence 3, FAANG
- Z4YP56_PIG: confidence 3, Aarhus | confidence 1, FAANG
- ZBTB38 (zinc finger and BTB domain containing 38): confidence 1, Aarhus | confidence 2, Array | confidence 0, FAANG
- ZNF146: confidence 2, Aarhus | confidence 0, Array | confidence 1, FAANG
- ZNF277: confidence 2, Aarhus | confidence 0, Array | confidence 1, FAANG
- ZNF397: confidence 0, Aarhus; FAANG | confidence 1, FAANG
- ZNF428: confidence 2, Aarhus | confidence 0, Array | confidence 1, FAANG

Genes annotated directly: confidence 1, Aarhus; FAANG | confidence 0, Array (1220):
A0A286ZHX0_PIG A0A5G2R9S5_PIG AASDHPPT AATF ABCF1 ABCF2 ABHD11 ABHD14A ABHD17C ABL1 ABTB1 ACAD11 ACADL ACADS ACBD6 ACKR1 ACKR4 ACOT7 ACOX2 ACOX3 ACSS2 ACTR6 ACYP1 ADA ADAM15
ADAMTSL4 ADCY6 ADPRH ADPRS ADRB1 ADSS2 AEN AGAP3 AGTRAP AK1 AK8 AKIRIN2 AKR1B1 AKT1S1 ALB ALDH16A1 ALDH4A1 ALDOC ALG2 AMDHD2 AMIGO3 ANAPC15 ANGEL2 ANKEF1 ANKH
ANKMY2 ANKRD11 ANKRD22 ANKRD29 ANKRD42 ANKRD46 ANKZF1 ANTKMT AP1AR AP1G2 AP5M1 APBB1 APH1B APLF APOBEC4 ARHGAP23 ARHGAP27 ARHGAP44 ARHGEF10L ARHGEF11 ARHGEF16 ARHGEF25 ARID5A ARL10 ARL2BP
ARL4A ARL6 ARMC3 ARSB ASB13 ASB8 ATF5 ATG12 ATG16L1 ATG2A ATG4C ATIC ATOSB ATP10A ATP5MG ATP6V1G3 ATP6V1H ATXN2L B3GLCT B4GALT2 B4GALT3 BAMBI BANP BAP1 BCAR3
BCAS1 BCAS4 BCCIP BCL2L14 BCL3 BCL7B BET1 BID BIN2 BIN3 BLMH BLOC1S5 BLTP2 BLTP3B BLVRA BNIP1 BOD1 BPHL BRMS1L BRPF3 BZW2 C11orf1 C12orf10 C12orf49 C12orf65
C15orf39 C15orf48 C17orf80 C19orf54 C1D C1orf131 C1orf87 C2CD2 C2CD2L C2orf49 C5orf30 C7orf50 C9 C9orf116 C9orf135 CACNB3 CADPS2 CAMK2N1 CAMSAP1 CARD10 CARD19 CARNMT1 CASP6 CASP9 CBR4
CC2D1B CCAR2 CCDC102A CCDC107 CCDC126 CCDC28A CCDC59 CCDC61 CCDC85A CCDC9 CCL3L1 CCM2 CCN3 CCN5 CD244 CD248 CD79B CD80 CDADC1 CDC37L1 CDC40 CDC42EP4 CDIP1 CDK11 CDK2
CDKL1 CDPF1 CDR2L CELF1 CENPV CEP104 CEP170B CEP57 CERT1 CFAP157 CFAP36 CFAP45 CFAP52 CHD1 CHD7 CHMP4C CHMP6 CHPF CHST12 CHST9 CIAO1 CIB2 CIBAR1 CITED4 CLCN1
CLIP2 CLK3 CLN5 CLN8 CLUH CMPK2 CMTM7 CNKSR3 CNNM4 CNOT6 CNPY2 COA4 COL15A1 COMMD4 COP1 COPS7A COPS8 COQ8A CP CPOX CPSF2 CPT2 CRELD2 CRLS1 CROT
CRY1 CRYBG1 CRYL1 CSGALNACT1 CSRNP1 CST7 CTBP2 CTDP1 CTNNBL1 CTSL CUL4B CUL5 CX3CR1 CYBC1 CYC1 CYREN CYSLTR2 DALRD3 DAPK1 DCAF10 DCAF11 DCAF13 DCAKD DCBLD1 DCPS
DCTN3 DCUN1D4 DDX24 DDX55 DDX56 DECR2 DENND11 DENND2A DENND4B DENR DGKZ DGUOK DHRS1 DHRS4 DHX29 DHX30 DHX36 DHX40 DHX8 DIS3 DIS3L2 DMXL1 DNAAF11 DNAJA3 DNAJB12
DNAJB14 DNAJC15 DNAJC17 DNAJC18 DNAJC2 DNAJC21 DNAL1 DNASE1L3 DNPEP DNTTIP1 DOK1 DOLPP1 DPH6 DPM2 DPY19L4 DRC2 DRC7 DSE DSP DSTYK DTX4 DUSP2 DUSP28 DVL1 DYM
DYRK2 E2F6 E4F1 EBNA1BP2 ECD ECHDC3 EDEM2 EED EEF2K EFCC1 EFHC1 EGR2 EHD4 EHF EIF2AK1 EIF2B2 EIF2B3 EIF2D EIF3M EIF4E2 ELAPOR2 ELL2 ELMOD3 EMC8 EML3
ENHO EPB41L3 EPHA2 EPHX3 ERCC8 EREG ERN1 ESRP1 ETFRF1 EVI5L EXOC3L1 EXOSC1 EXOSC2 FAH FAM117A FAM131C FAM149B1 FAM193A FAM216B FAM43A FAM76B FAM78A FAXDC2 FBLIM1 FBXO22
FCER1A FECH FEM1C FES FFAR4 FGD2 FHAD1 FHIP1B FHIP2B FIG4 FLNC FNTB FOXA1 FOXA2 FOXF2 FRG1 FRMD1 FRMD3 FRMD8 FST FUBP3 FUOM FXR2 G6PC3 GAA
GABPB1 GALK1 GALNT3 GARIN5A GATA2 GATM GBE1 GBP2 GCA GCC2 GCLM GFER GGA3 GGACT GGH GGPS1 GGT1 GIMAP8 GJB7 GLE1 GLI4 GLMN GLT8D2 GMDS GMPR
GMPS GNL1 GNPAT GNPDA2 GOLGA5 GORAB GOT1 GPAM GPATCH4 GPC1 GPD1L GPN1 GPR108 GPRC5B GPT GRB10 GRHL2 GRHPR GSDMD GSE1 GSKIP GSTK1 GSTZ1 GTF2H3 GTF3C1
GTF3C6 GTPBP10 GUSB HACD4 HACL1 HADHB HAT1 HCST HEBP2 HECTD4 HEXIM2 HEY1 HHIPL1 HIBCH HID1 HIGD1A HINT3 HLX HMCES HMGCL HMGXB3 HOXB4 HOXB6 HPN HPS4
HRH1 HSD17B7 HSDL1 HSF1 HSF2 HSPA14 HTRA3 HTT I3LFU3_PIG I3LND9_PIG ICA1 ID4 IFFO1 IFRD2 IFT22 IFT38 IFT54 IFT57 IGFBP6 IGSF6 IGSF8 IL15 IL17RC IL18BP IMMP2L
INIP INKA2 INPP1 INTS13 INTS4 INTS7 IRF5 IRF6 IRGQ ISCA2 ISG20L2 ITGA2B ITGAM ITGB4 ITGB7 ITPKC ITPR3 JADE1 JAM2 JAML JMJD6 JPH2 KAT2A KATNB1 KCTD5
KDM1B KHDRBS3 KIAA0513 KIAA1143 KIAA1217 KIFC3 KLHDC2 KLHDC4 KLHDC8A KLHL20 KLRG1 KMT2B KMT5A KPTN KRIT1 KSR1 KTI12 L3MBTL3 LAYN LCK LDLRAD4 LEMD2 LEPROTL1 LETM1 LIG1
LIG4 LIMK1 LMBR1L LMBRD1 LMF1 LMNB2 LMTK2 LNPEP LNX2 LOC100124654 LOC100157391 LOC100512181 LOC100512926 LOC100513362 LOC100524016 LOC100524737 LOC100739490 LONRF1 LOXL1 LPCAT2 LRP3 LRRC32 LRRC46 LRRC71 LRRCC1
LRRFIP2 LRSAM1 LSR LY75 LY9 LYAR LYSMD4 LZTR1 MAGI1 MAGOHB MAN2C1 MAP2K5 MAP3K14 MAP4K1 MAST2 MBD1 MBOAT7 MCAT MCEE MCRS1 MCUB MDC1 MDFIC MED10 MED25
MED7 MED8 MEMO1 METTL14 METTL21A METTL24 MFN2 MGAT3 MIB2 MICAL1 MIDEAS MINDY3 MITD1 MKRN2 MLX MMP11 MMP19 MMP23 MOB3C MOCS1 MON1A MON1B MORN2 MOSPD3 MPC2
MPHOSPH8 MPI MRM1 MRPL10 MRPL13 MRPL35 MRPL43 MRPL46 MRPL50 MRPS11 MRPS17 MRPS18A MRPS2 MRPS27 MRPS31 MRPS35 MRPS5 MSRB2 MTAP MTFR1 MTG1 MTMR4 MTOR MTRR MTX1
MYB MYBBP1A MYO5B MYO5C N4BP3 NAA30 NACC1 NAGLU NCF4 NCLN NCOA7 NDOR1 NDUFA5 NDUFAF1 NDUFAF2 NDUFS1 NEIL1 NEK6 NELFA NELFB NEURL1 NFATC2IP NFIL3 NFKBIE NFRKB
NGDN NHSL3 NID2 NIP7 NIT2 NKIRAS2 NME3 NMI NMRAL1 NOAZFP NOB1 NOL10 NOL8 NOLC1 NOP2 NOPCHAP1 NOSTRIN NPLOC4 NPRL3 NRIP1 NSD1 NSMAF NSMCE4A NSRP1 NSUN4
NTRK2 NUB1 NUBP2 NUDT13 NUDT5 NUP107 NUP188 NXPE3 OCIAD2 ODAD2 ODAD4 ODF2L OGFOD3 ORAI1 ORAI3 OSGEP OSGIN2 OSR1 OTUD6B OTUD7B OXNAD1 OXSM P3H1 P3H3 PAAF1
PACS1 PAICS PAK1IP1 PALMD PAQR3 PAQR6 PARVG PCED1A PCGF3 PCID2 PCK2 PCYOX1L PDCD7 PDE12 PDE7A PDGFA PDIA5 PDIK1L PEX13 PEX14 PGAP3 PGM1 PGM3 PGP PHACTR1
PHC1 PHF1 PHF14 PHKB PHKG2 PHLDA2 PIAS4 PICK1 PIK3CD PIK3R4 PILRA PITRM1 PKD1 PLA2G4A PLAA PLAU PLD4 PLEKHG3 PLGRKT PLK3 PLLP PLOD1 PM20D2 PML PNKP
PNO1 PNPLA8 PODN POFUT1 POFUT2 POGLUT3 POLD2 POLDIP2 POLG POLR1A POLR1B POLR1E POLR2H POLR3B POLR3E POLR3F POMT1 POP4 PPFIBP2 PPIH PPIL1 PPIL6 PPL PPM1J PPME1
PPP1R10 PPP1R12C PPP1R21 PPP1R26 PPP1R3B PPP1R8 PPP2R5B PPP2R5D PPP5C PPP6R2 PPP6R3 PPRC1 PRDX3 PRF1 PRKAB1 PRKAG2 PRKD2 PRKRA PROCR PRPF31 PRPF4 PRRC2B PRRG2 PRSS55 PSEN2
PSMD9 PTCD2 PTCD3 PTGFRN PTK2B PTK7 PTPN18 PTRH1 PTRH2 PUS7 PWP1 PYM1 QPCT QRFPR R3HCC1L RAB34 RAB3IP RAB4B RABGGTA RABL6 RAD54L2 RAF1 RANBP6 RANGRF RAP1GDS1
RARG RASSF1 RBBP9 RBFOX2 RBM12B RBM15B RBM19 RBM27 RBM38 RBPMS2 RCAN2 RCAN3 RCHY1 RCL1 RDH14 RECQL RELL1 REV1 RFC1 RFFL RFK RFLNB RFTN1 RFX5 RGS12
RHOBTB3 RHOD RHOF RIMKLB RINT1 RITA1 RNASEH1 RNF121 RNF123 RNF135 RNF157 RNF167 RNF214 RNF26 RNF44 RNF6 RNF7 ROGDI RPP25L RPRD1A RPS27L RPTOR RPUSD1 RPUSD3 RRP1B
RRP9 RRS1 RSPH14 RTCA RUFY3 RUSC1 RUVBL2 RXYLT1 S100PBP S1PR2 SATB1 SAXO2 SBF1 SCAF1 SCAMP5 SCARA5 SCARF2 SCCPDH SCIN SCNM1 SCNN1G SCYL3 SDAD1 SEL1L3 SELENOO
SELENOT SEMA3B SEMA3F SENP2 SEPTIN1 SERINC2 SERPINB8 SERTAD4 SETD1B SFSWAP SFT2D2 SH2B1 SH2D1B SH2D6 SH3BP5L SH3GLB2 SHARPIN SHB SHPRH SIPA1L2 SIRAL2 SIRPB2 SIRT1 SKAP1 SLA-DOA
SLC12A7 SLC12A9 SLC25A16 SLC25A20 SLC25A22 SLC25A25 SLC25A37 SLC25A40 SLC27A3 SLC31A2 SLC33A1 SLC35A1 SLC35A3 SLC35E2 SLC35F5 SLC35F6 SLC35H1 SLC37A1 SLC38A10 SLC46A2 SLC46A3 SLC4A1AP SLC52A2 SLC5A6 SLC66A1
SLC6A2 SLC75A1 SLCO2B1 SLU7 SMARCD3 SMC5 SMG5 SMG6 SMIM19 SMN1 SMPD1 SMPD2 SMUG1 SMURF1 SMYD5 SNRNP35 SNRPA1 SNTN SNUPN SNX11 SNX16 SNX25 SOCS6 SORL1 SPAG6
SPAG8 SPART SPATA13 SPG21 SPINT1 SPRY2 SPSB3 SRPK2 SS18L2 ST14 ST3GAL4 ST6GALNAC6 STARD10 STARD13 STEAP3 STEAP4 STIM2 STK16 STMND1 STOML2 STRIP1 STX3 STX4 SUGCT SUGT1
SYDE2 SYK SYMPK SYNRG TAB1 TACC3 TAF11 TAF12 TAF13 TAF1A TAF1B TAF3 TAF8 TAGAP TAMALIN TAMM41 TARBP2 TARS1 TASOR2 TBC1D12 TBC1D14 TBC1D16 TBC1D17 TBC1D2 TBC1D20
TBC1D8 TBCE TCF7L1 TELO2 TEX2 TFPT TGFB3 THAP1 THAP12 THAP3 THAP4 THAP7 THG1L THOC6 THSD1 THTPA THYN1 TIE1 TIGAR TIMM10B TIMM21 TIMM22 TIPE2 TLE2 TLK2
TLN2 TMA16 TMED3 TMEM107 TMEM126B TMEM129 TMEM140 TMEM150C TMEM160 TMEM168 TMEM176A TMEM183A TMEM222 TMEM242 TMEM273 TMEM42 TMEM45B TMEM51 TMUB2 TNFRSF17 TNFSF13B TNK2 TNXB TOMM40 TOPORS
TOR4A TP53 TP53I13 TPD52L1 TPRG1L TPST2 TRABD TRAF2 TRAFD1 TRAP1 TRAPPC11 TRAPPC12 TRAPPC13 TRAPPC14 TRIM21 TRIM26 TRIM3 TRIM4 TRIM68 TRMO TRNAU1AP TRNT1 TRPC6 TRUB2 TSC2
TSR3 TTC21A TTC4 TTF1 TTI2 TUBGCP2 TUBGCP3 TUBGCP6 TUFT1 TULP3 TXNRD3 TYRO3 UBA5 UBA7 UBE2C UBE2D4 UBE2G2 UBE2O UBE2QL1 UBE3A UBN1 UBR7 UBTD1 UBXN10 UBXN2A
UBXN8 UCK1 ULK2 UNC13B UNC13D UNC45A UNC50 UQCRFS1 UROD USB1 USP19 USP21 USP28 USP36 USP47 USP5 UTP15 UTP18 UTP3 UTP6 VARS2 VAV2 VCF1 VEGFC VEPH1
VILL VIPAS39 VPS11 VPS16 VPS18 VPS26C VPS4A VPS52 VRK2 VWA5A WASHC1 WDFY4 WDR3 WDR33 WDR46 WDR6 WDR76 WDR91 WHAMM WIPI1 WIPI2 WNT7A WRAP53 XPO4 XRCC1
XRCC6 ZAP70 ZBTB1 ZBTB18 ZBTB2 ZBTB7B ZC2HC1A ZC3H4 ZC3H6 ZC3HC1 ZCCHC8 ZCRB1 ZDHHC7 ZER1 ZFP69B ZFYVE26 ZFYVE27 ZKSCAN5 ZMAT3 ZMAT5 ZNF143 ZNF174 ZNF239 ZNF276 ZNF283
ZNF354B ZNF366 ZNF385A ZNF395 ZNF45 ZNF451 ZNF511 ZNF518A ZNF622 ZNF655 ZNF687 ZNF7 ZNF740 ZNF76 ZNF787 ZNF830 ZNF839 ZNHIT6 ZSWIM8 ZW10

Genes annotated directly: confidence 0, Aarhus (160):
PIK3R6, TRPV4, VSTM1, A0A287AB76_PIG, A0A286ZLJ2_PIG, TMEM187, RIBC1, ABHD15, ABHD1, FAM133A, TSSK3, NECAB3, KLHL15, CCL22, TMEM158, A0A287BA55_PIG, MYMK, TIMP4, CDT1, PDZD4, SLC9A7, GPRASP2, BLK, MBLAC2, L1CAM,
HDHD5, MASP2, BMX, SLC5A3, F1S985_PIG, PNCK, ZNF236, I3LMR4_PIG, PPARA, I3LK97_PIG, F1RWE7_PIG, ZC4H2, SNAP25, MYH8, DNAAF6, ZACN, MYL6, CD19, DCDC2, OBSCN, CYP27A1, CXCR3, ADAMTS3, HARBI1, TMC5,
USP50, NRTN, TNNT2, ST6GALNAC1, A0A287AAB9_PIG, LOC100627089, EPHA3, SOWAHD, METTL27, RNF128, LARP1B, MMACHC, PCP4L1, RMDN2, PHGDH, F7, SEPSECS, KLHL26, MAP7D2, VSTM5, ANKRD24, RHBDL1, ASB9, CEBPE, PPP1R1A,
SLC35D3, GZMA, VMAC, F1SPW0_PIG, A0A287ARH8_PIG, SYP, TMPRSS13, HGH1, RLN3, RNASE10, FBXO36, PIDD1, KLHDC9, AGR2, PLP1, I3LDA9_PIG, PRSS35, GNG8, ZSWIM9, CCDC160, CCNF, SLC67A1, QRSL1, PPP1R14D, CXCL13,
C3H2orf81, MFSD2A, UNC5CL, MYL3, C9orf24, KLHL25, ZNF786, CLEC5A, LCN15, LTC4S, CPLANE2, MYO19, TMPRSS4, MYOZ2, GPR143, SUCNR1, ETV7, ETAA1, AGXT, MRPL51, PTI, ANGPTL6, ZNF570, TAP2, MT3,
ALDH3B2, SUV39H2, PLXNA3, NRXN1, PLA2G2D, S1PR5, LOC100624700, VSIG1, SPNS3, CDCA5, TGFA, ALOX15, FAAH, CTLA4, ENDOG, AKAP6, LURAP1, MAL, EML5, AKAP3, TNFSF14, TIGIT, RAVER2, NMNAT1, QTRT2,
F1RPY4_PIG, ADGRV1, ARHGAP9, PC, NOXO1, MAB21L1, ODF4, LOC100522787, NOXA1, HSD11B1L

Genes annotated directly: confidence 0, Aarhus; FAANG (485):
A0A287A4T4_PIG A0A287AWH9_PIG AARS2 ABLIM2 ACOT4 ACOT6 ACRBP ACSF3 ACSL5 ACTR5 ADRA1D ADRB3 AGBL2 AK9 AKNA ALDH1A2 ALG1 ALKBH7 AMBN ANGPTL1 ANKDD1B AOX1 AP5B1 APBA1 APOC3
APTX AQP11 ARHGAP11A ARHGAP26 ARHGEF37 ARL11 ARL9 ARMC5 ARMC6 ARPP21 ART3 ATG4D ATM ATP13A5 ATP2C2 ATRIP AWN B3GALNT1 BBS9 BCL2L12 BCL7A BICDL2 C11orf95 C18orf54 C19orf47
C5AR2 C9orf85 CA9 CABLES2 CACNA1C CAMK4 CAMKMT CAMSAP3 CASTOR2 CATIP CBLC CBR3 CCDC122 CCDC138 CCDC141 CCDC30 CCDC34 CCDC40 CCL8 CCSER1 CD27 CD300LB CDCA3 CEACAM21 CENPU
CEP162 CEP19 CEP55 CEP78 CERCAM CFAP119 CFAP263 CFAP410 CFAP43 CFAP46 CFAP61 CFAP74 CGREF1 CHAF1A CHML CLHC1 CLYBL CNR2 CNTN1 CPAP CROCC CRTC1 CSAD CTH CTPS1
CYB561D1 CYP26B1 CYP4F52 DAPL1 DBR1 DCAF4 DCUN1D2 DDX31 DHRS9 DISC1 DMKN DNAAF1 DNAAF4 DNAH6 DNAJC28 DOK7 DRC8 DRC9 DSN1 DTX2 DUSP23 DUSP29 DYNC2I1 EBF4 ECT2L
EFNA2 ELP6 ENO2 ENOX1 ENTPD3 EPB41L5 EPHB6 EPM2AIP1 EPOR EPS8L1 ESYT3 EXOSC3 EXOSC5 EZH2 F13A1 F1RY71_PIG F1S2L9_PIG F1S2M2_PIG F1SBY7_PIG F1SSK4_PIG FADD FAM110B FAM124B FAM131A FAM161B
FAM20A FANCE FANCI FARP2 FASTKD1 FBXL16 FBXO15 FBXW10B FCHO1 FCHSD1 FCRL5 FDXR FIZ1 FKRP FSCN2 FSTL4 FUZ GAL3ST4 GALNT12 GALNT6 GATB GBP1 GCDH GCNT3 GFI1
GFM2 GINS2 GINS3 GINS4 GKAP1 GLI3 GRB7 GSDME HAUS5 HERC5 HOGA1 HOMER1 HOOK2 HOXA3 HOXA7 HOXB7 HOXB8 HRH2 HSH2D HUNK HYAL3 I3LCT9_PIG IDNK IL15RA IL18RAP
IL1RAP INCENP IPPK IQCB1 IRX4 ISG20 IZUMO4 JHY KANSL1L KAZN KBTBD8 KCNK6 KCTD18 KIAA1614 KIF20A KIF22 KLHL21 KLHL41 KLHL6 KRI1 KYAT1 LAD1 LCMT2 LGI4 LGR4
LIN9 LIPC LOC100511639 LOC100513741 LOC100516085 LOC100516852 LOC100520248 LOC100522551 LOC100523213 LOC100523745 LOC100525346 LOC100525452 LOC100623035 LOC100626048 LOC100626247 LOC100626988 LOC100737821 LOC100738134 LOC102167351 LOC106504195 LOC110255283 LOC110256581 LOC397380 LRRC34 LTB4R
LVRN LYPLAL1 LYSMD1 MACC1 MACROD2 MAP2K6 MAPT MB21D2 MCPH1 MDH1B MEAK7 MED26 METTL8 MINDY2 MKS1 MRI1 MRNIP MSC MSH3 MSS51 MTCL1 MTERF2 MUS81 MUTYH NAGPA
NALF1 NAPEPLD NAV2 NBEA NDC1 NDUFC2 NEIL2 NEK11 NFATC1 NFE2 NLE1 NLRX1 NME5 NMRK1 NOP9 NTF4 NUDT12 NUDT16L1 NUDT19 NUP37 ODAD3 OSBPL7 PACRGL PALM3 PBLD

Identifier: BTO:0000763
Parent terms: is a respiratory system
